Organism: Homo sapiens
Source: miEAA, miRWalk GO mature

microRNAs (24):
- hsa-miR-1-3p
- hsa-miR-10b-5p
- hsa-miR-124-3p
- hsa-miR-129-5p
- hsa-miR-144-3p
- hsa-miR-155-5p
- hsa-miR-181a-5p
- hsa-miR-200b-3p
- hsa-miR-205-5p
- hsa-miR-23b-3p
- hsa-miR-24-3p
- hsa-miR-26b-5p
- hsa-miR-27b-3p
- hsa-miR-30a-3p
- hsa-miR-30a-5p
- hsa-miR-30c-5p
- hsa-miR-326
- hsa-miR-335-5p
- hsa-miR-34a-5p
- hsa-miR-34b-3p
- hsa-miR-34c-5p
- hsa-miR-449a
- hsa-miR-615-3p
- hsa-miR-93-3p

microRNA set: GO0003181 atrioventricular valve morphogenesis
